Organism: Rattus norvegicus
Source: Rat Genome Database disease ontology annotations
Evidence codes: ISO sequence orthology

Genes annotated directly (4):
- Lgmn (legumain): ISO from CTD PMID:22916010
- Pld2 (phospholipase D2): ISO from CTD PMID:25065577
- Rig1 (RNA sensor RIG-1): ISO from CTD PMID:25780039
- Tlr7 (toll-like receptor 7): ISO from CTD PMID:22916010

Further genes annotated to more specific terms (132):
- Abo (ABO, alpha 1-3-N-acetylgalactosaminyltransferase and alpha 1-3-galactosyltransferase)
- Ace2 (angiotensin converting enzyme 2)
- Aicda (activation-induced cytidine deaminase)
- Atf3 (activating transcription factor 3)
- Atm (ATM serine/threonine kinase)
- Btk (Bruton tyrosine kinase)
- C3 (complement C3)
- Casp1 (caspase 1)
- Cat (catalase)
- Ccl11 (C-C motif chemokine ligand 11)
- Ccl2 (C-C motif chemokine ligand 2)
- Ccl28 (C-C motif chemokine ligand 28)
- Ccl5 (C-C motif chemokine ligand 5)
- Ccr5 (C-C motif chemokine receptor 5)
- Cd14 (CD14 molecule)
- Cd209c (CD209c molecule)
- Cd209d (CD209d molecule)
- Cd274 (CD274 molecule)
- Cd28 (Cd28 molecule)
- Cd40 (CD40 molecule)
- Cd80 (Cd80 molecule)
- Cd86 (CD86 molecule)
- Cd8a (CD8 subunit alpha)
- Cdkn1b (cyclin-dependent kinase inhibitor 1B)
- Cftr (CF transmembrane conductance regulator)
- Clk1 (CDC-like kinase 1)
- Cr2 (complement C3d receptor 2)
- Crp (C-reactive protein)
- Csf2 (colony stimulating factor 2)
- Cxcl1 (C-X-C motif chemokine ligand 1)
- Cxcl10 (C-X-C motif chemokine ligand 10)
- Cxcl2 (C-X-C motif chemokine ligand 2)
- Ddx60 (DEXD/H-box helicase 60)
- Duox1 (dual oxidase 1)
- Duox2 (dual oxidase 2)
- Egr1 (early growth response 1)
- Eif2ak2 (eukaryotic translation initiation factor 2-alpha kinase 2)
- Foxp2 (forkhead box P2)
- Gbp1 (guanylate binding protein 1)
- Hbb-b1 (hemoglobin, beta adult major chain)
- Herc6 (HECT and RLD domain containing E3 ubiquitin protein ligase family member 6)
- Ido1 (indoleamine 2,3-dioxygenase 1)
- Ifi27 (interferon, alpha-inducible protein 27)
- Ifi35 (interferon-induced protein 35)
- Ifi44 (interferon-induced protein 44)
- Ifi44l (interferon-induced protein 44-like)
- Ifih1 (interferon induced with helicase C domain 1)
- Ifit2 (interferon-induced protein with tetratricopeptide repeats 2)
- Ifit3 (interferon-induced protein with tetratricopeptide repeats 3)
- Ifitm3 (interferon induced transmembrane protein 3)
- Il10 (interleukin 10)
- Il12b (interleukin 12B)
- Il13 (interleukin 13)
- Il15 (interleukin 15)
- Il15ra (interleukin 15 receptor subunit alpha)
- Il17a (interleukin 17A)
- Il17ra (interleukin 17 receptor A)
- Il18 (interleukin 18)
- Il1a (interleukin 1 alpha)
- Il1b (interleukin 1 beta)
- Il1rn (interleukin 1 receptor antagonist)
- Il2 (interleukin 2)
- Il21 (interleukin 21)
- Il22 (interleukin 22)
- Il27 (interleukin 27)
- Il33 (interleukin 33)
- Il4 (interleukin 4)
- Il6 (interleukin 6)
- Irf5 (interferon regulatory factor 5)
- Irf7 (interferon regulatory factor 7)
- Isg15 (ISG15 ubiquitin-like modifier)
- Klrk1 (killer cell lectin like receptor K1)
- Lamp3 (lysosome associated membrane protein 3)
- Ly6e (lymphocyte antigen 6 family member E)
- Lyst (lysosomal trafficking regulator)
- Map3k8 (mitogen-activated protein kinase kinase kinase 8)
- Mapk8 (mitogen-activated protein kinase 8)
- Marco (macrophage receptor with collagenous structure)
- Mavs (mitochondrial antiviral signaling protein)
- Mir146a (microRNA 146a)
- Mir21 (microRNA 21)
- Mmp9 (matrix metallopeptidase 9)
- Mx1 (MX dynamin like GTPase 1)
- Mx2 (MX dynamin like GTPase 2)
- Ncr1 (natural cytotoxicity triggering receptor 1)
- Nos1 (nitric oxide synthase 1)
- Nos2 (nitric oxide synthase 2)
- Nrg1 (neuregulin 1)
- Oas1a (2'-5' oligoadenylate synthetase 1A)
- Oas2 (2'-5' oligoadenylate synthetase 2)
- Oas3 (2'-5'-oligoadenylate synthetase 3)
- Oasl (2'-5'-oligoadenylate synthetase-like)
- Parp12 (poly (ADP-ribose) polymerase family, member 12)
- Pik3cg (phosphatidylinositol-4,5-bisphosphate 3-kinase, catalytic subunit gamma)
- Plac8 (placenta associated 8)
- Plscr1 (phospholipid scramblase 1)
- Ppia (peptidylprolyl isomerase A)
- Prf1 (perforin 1)
- Ptgs2 (prostaglandin-endoperoxide synthase 2)
- Ptpn11 (protein tyrosine phosphatase, non-receptor type 11)
- Ripk3 (receptor-interacting serine-threonine kinase 3)
- Rnasel (ribonuclease L)
- Rsad2 (radical S-adenosyl methionine domain containing 2)
- RT1-Db1 (RT1 class II, locus Db1)
- RT1-M3-1 (RT1 class Ib, locus M3, gene 1)
- Rtp4 (receptor (chemosensory) transporter protein 4)
- Samd9 (sterile alpha motif domain containing 9)
- Serping1 (serpin family G member 1)
- Sftpd (surfactant protein D)
- Siglec1 (sialic acid binding Ig like lectin 1)
- Slc22a8 (solute carrier family 22 member 8)
- Son (SON DNA and RNA binding protein)
- Stat1 (signal transducer and activator of transcription 1)
- Stat2 (signal transducer and activator of transcription 2)
- Tdrd7 (tudor domain containing 7)
- Tlr2 (toll-like receptor 2)
- Tlr3 (toll-like receptor 3)
- Tmprss11d (transmembrane serine protease 11D)
- Tmprss4 (transmembrane serine protease 4)
- Tnf (tumor necrosis factor)
- Tnfaip6 (TNF alpha induced protein 6)
- Tnfrsf1a (TNF receptor superfamily member 1A)
- Tnfsf10 (TNF superfamily member 10)
- Tor1b (torsin family 1, member B)
- Trem1 (triggering receptor expressed on myeloid cells 1)
- Trex1 (three prime repair exonuclease 1)
- Tslp (thymic stromal lymphopoietin)
- Ube2l6 (ubiquitin-conjugating enzyme E2L 6)
- Ugcg (UDP-glucose ceramide glucosyltransferase)
- Xaf1 (XIAP associated factor 1)
- Xist (X inactive specific transcript)
- Zcchc2 (zinc finger CCHC-type containing 2)

Disease: Orthomyxoviridae Infections
Virus diseases caused by the ORTHOMYXOVIRIDAE.
Identifier: DOID:9001499
Synonyms: Orthomyxoviridae Infection; Orthomyxoviridae infectious disease; Orthomyxovirus Infection; Orthomyxovirus Infections
Parent terms: is a RNA Virus Infections
Child terms with annotated genes: influenza (133)
